GO term: periciliary membrane compartment
Species: Canis lupus familiaris
Database: Gene Ontology annotations
Description: A plasma membrane region adjacent to the base of eukaryotic cilia and flagella that is enriched in endocytosis-associated proteins and vesicles and that appears to regulate ciliary membrane homeostasis.
Identifier: GO:1990075
Synonyms: PCMC
Parent terms: is a plasma membrane region
Aspect: cellular component
Evidence codes: IBA biological aspect of ancestor; IEA electronic annotation

Genes annotated directly (3):
- RP2 (RP2 activator of ARL3 GTPase): is active in, IBA | located in, IEA
- KIFAP3 (kinesin associated protein 3): located in, IEA
- WHRN (whirlin): located in, IEA
